# CCAAT-binding factor complex

Organism: Homo sapiens
Source: Gene Ontology annotations
Aspect: cellular component
Evidence codes: IBA biological aspect of ancestor; IDA direct assay; IEA electronic annotation; IPI physical interaction

A heteromeric transcription factor complex that binds to the CCAAT-box upstream of promoters; functions as both an activator and a repressor, depending on its interacting cofactors. Typically trimeric consisting of NFYA, NFYB and NFYC subunits. In Saccharomyces, it activates the transcription of genes in response to growth in a nonfermentable carbon source and consists of four known subunits: HAP2, HAP3, HAP4 and HAP5.

Genes annotated directly (5):
- NFYA (nuclear transcription factor Y subunit alpha): part of, IDA PMID:15243141; IPI PMID:23332751; IEA; IBA
- CEBPZ (CCAAT enhancer binding protein zeta): part of, IEA
- NFYC (nuclear transcription factor Y subunit gamma): part of, IDA PMID:15243141; IPI PMID:23332751; IBA; IEA
- ING2 (inhibitor of growth family member 2): part of, IDA PMID:15243141
- NFYB (nuclear transcription factor Y subunit beta): part of, IDA PMID:15243141; IPI PMID:23332751; IEA; IBA

Identifier: GO:0016602
Parent terms: is a RNA polymerase II transcription regulator complex
